Organism: Rattus norvegicus
Source: miEAA, miRBase Seed family mature

microRNAs (1):
rno-miR-219a-2-3p

microRNA set: GAAUUGU
